# Ehlers-Danlos syndrome classic type 2

Organism: Rattus norvegicus
Source: Alliance of Genome Resources disease annotations
Evidence codes: IEA electronic annotation

An Ehlers-Danlos syndrome that has material basis in heterozygous mutation in the collagen alpha-2(V) gene on chromosome 2q31 and that is characterized by the absence of widened atrophic scars.

Associated genes (1):
- Col5a2 (collagen type V alpha 2 chain): implicated via orthology, IEA based on COL5A2 (Hsa)

Identifier: DOID:0080726
Synonyms: COL5A2-related condition; COL5A2-RELATED DISORDERS; EDS2; EDSCL2; EDS II; Ehlers-Danlos syndrome, mild classic type
Parent terms: is a autosomal dominant disease; is a Ehlers-Danlos syndrome
